GO term: positive regulation of mitochondrial outer membrane permeabilization involved in apoptotic signaling pathway
Species: Rattus norvegicus
Database: Gene Ontology annotations
Description: Any process that activates or increases the frequency, rate or extent of mitochondrial outer membrane permeabilization involved in apoptotic signaling pathway.
Identifier: GO:1901030
Synonyms: positive regulation of MOMP; up regulation of mitochondrial outer membrane permeabilization; up regulation of MOMP; up-regulation of mitochondrial outer membrane permeabilization; up-regulation of MOMP; upregulation of mitochondrial outer membrane permeabilization
Parent terms: is a positive regulation of organelle organization; is a positive regulation of mitochondrial membrane permeability; is a positive regulation of transport; is a regulation of mitochondrial outer membrane permeabilization involved in apoptotic signaling pathway
Regulates: positively regulates mitochondrial outer membrane permeabilization
Aspect: biological process
Evidence codes: IEA electronic annotation; ISO sequence orthology; ISS sequence or structural similarity; NAS non-traceable author statement

Genes annotated directly (8):
- Atp5if1 (ATP synthase inhibitory factor subunit 1): acts upstream of or within, ISO
- Hip1r (huntingtin interacting protein 1 related): involved in, IEA; ISO
- Siva1 (SIVA1, apoptosis-inducing factor): involved in, ISO
- Gsk3b (glycogen synthase kinase 3 beta): involved in, ISS; ISO
- Bok (BCL2 family apoptosis regulator BOK): involved in, ISS; IEA; ISO
- Lrrk2 (leucine-rich repeat kinase 2): involved in, IEA; ISO
- Zfp13 (zinc finger protein 13): involved in, IEA; ISO
- Gsk3a (glycogen synthase kinase 3 alpha): involved in, ISS; ISO

Complexes and other annotated entities (1):
- BAK1 oligomer: involved in, NAS PMID:27488021
